Organism: Homo sapiens
Source: Probes & Drugs

Targets (4):
- BRD2 (bromodomain containing 2): biochemical pActivity 5.07
- BRD3 (bromodomain containing 3): biochemical pActivity 5.43
- BRD4 (bromodomain containing 4): biochemical pActivity 5.47
- CREBBP (CREB binding lysine acetyltransferase): biochemical pActivity 4.48

Compound: Olinone
